Gene group: Peroxisomal docking and translocation module (PEX-DTM)
Species: Drosophila melanogaster
Database: FlyBase gene groups
Identifier: FBgg0001952
Parent terms: subgroup of Peroxisomal targeting system (PTS)

Members (2):
- Pex13 (Peroxin 13)
- Pex14 (Peroxin 14)
